phosphatidylinositol signaling system
Homo sapiens, Harmonizome dataset KEGG Pathways

Link: http://www.genome.jp/kegg/pathway/hsa/hsa04070.html
Set type: pathway
Association: protein-pathway associations from curated pathways
Measurement: association by literature curation

Genes (72):
- CALM1 (calmodulin 1)
- CALM2 (calmodulin 2)
- CALM3 (calmodulin 3)
- CALML3 (calmodulin like 3)
- CALML6 (calmodulin like 6)
- CDIPT (CDP-diacylglycerol--inositol 3-phosphatidyltransferase)
- CDS1 (CDP-diacylglycerol synthase 1)
- CDS2 (CDP-diacylglycerol synthase 2)
- DGKA (diacylglycerol kinase alpha)
- DGKB (diacylglycerol kinase beta)
- DGKD (diacylglycerol kinase delta)
- DGKE (diacylglycerol kinase epsilon)
- DGKG (diacylglycerol kinase gamma)
- DGKH (diacylglycerol kinase eta)
- DGKI (diacylglycerol kinase iota)
- DGKQ (diacylglycerol kinase theta)
- DGKZ (diacylglycerol kinase zeta)
- FN3K (fructosamine 3 kinase)
- IMPA1 (inositol monophosphatase 1)
- IMPA2 (inositol monophosphatase 2)
- INPP1 (inositol polyphosphate-1-phosphatase)
- INPP4A (inositol polyphosphate-4-phosphatase type I A)
- INPP4B (inositol polyphosphate-4-phosphatase type II B)
- INPP5A (inositol polyphosphate-5-phosphatase A)
- INPP5B (inositol polyphosphate-5-phosphatase B)
- INPP5D (inositol polyphosphate-5-phosphatase D)
- INPP5E (inositol polyphosphate-5-phosphatase E)
- INPPL1 (inositol polyphosphate phosphatase like 1)
- ITPK1 (inositol-tetrakisphosphate 1-kinase)
- ITPKA (inositol-trisphosphate 3-kinase A)
- ITPKB (inositol-trisphosphate 3-kinase B)
- ITPR1 (inositol 1,4,5-trisphosphate receptor type 1)
- ITPR2 (inositol 1,4,5-trisphosphate receptor type 2)
- ITPR3 (inositol 1,4,5-trisphosphate receptor type 3)
- OCRL (OCRL inositol polyphosphate-5-phosphatase)
- PI4KA (phosphatidylinositol 4-kinase alpha)
- PI4KB (phosphatidylinositol 4-kinase beta)
- PIK3C2A (phosphatidylinositol-4-phosphate 3-kinase catalytic subunit type 2 alpha)
- PIK3C2B (phosphatidylinositol-4-phosphate 3-kinase catalytic subunit type 2 beta)
- PIK3C2G (phosphatidylinositol-4-phosphate 3-kinase catalytic subunit type 2 gamma)
- PIK3C3 (phosphatidylinositol 3-kinase catalytic subunit type 3)
- PIK3CA (phosphatidylinositol-4,5-bisphosphate 3-kinase catalytic subunit alpha)
- PIK3CB (phosphatidylinositol-4,5-bisphosphate 3-kinase catalytic subunit beta)
- PIK3CD (phosphatidylinositol-4,5-bisphosphate 3-kinase catalytic subunit delta)
- PIK3CG (phosphatidylinositol-4,5-bisphosphate 3-kinase catalytic subunit gamma)
- PIK3R1 (phosphoinositide-3-kinase regulatory subunit 1)
- PIK3R2 (phosphoinositide-3-kinase regulatory subunit 2)
- PIK3R3 (phosphoinositide-3-kinase regulatory subunit 3)
- PIK3R5 (phosphoinositide-3-kinase regulatory subunit 5)
- PIP4K2A (phosphatidylinositol-5-phosphate 4-kinase type 2 alpha)
- PIP4K2B (phosphatidylinositol-5-phosphate 4-kinase type 2 beta)
- PIP4K2C (phosphatidylinositol-5-phosphate 4-kinase type 2 gamma)
- PIP5K1A (phosphatidylinositol-4-phosphate 5-kinase type 1 alpha)
- PIP5K1B (phosphatidylinositol-4-phosphate 5-kinase type 1 beta)
- PIP5K1C (phosphatidylinositol-4-phosphate 5-kinase type 1 gamma)
- PLCB1 (phospholipase C beta 1)
- PLCB2 (phospholipase C beta 2)
- PLCB3 (phospholipase C beta 3)
- PLCB4 (phospholipase C beta 4)
- PLCD1 (phospholipase C delta 1)
- PLCD3 (phospholipase C delta 3)
- PLCD4 (phospholipase C delta 4)
- PLCE1 (phospholipase C epsilon 1)
- PLCG1 (phospholipase C gamma 1)
- PLCG2 (phospholipase C gamma 2)
- PLCZ1 (phospholipase C zeta 1)
- PRKCA (protein kinase C alpha)
- PRKCG (protein kinase C gamma)
- PTEN (phosphatase and tensin homolog)
- PTPMT1 (protein tyrosine phosphatase mitochondrial 1)
- SYNJ1 (synaptojanin 1)
- SYNJ2 (synaptojanin 2)
